Organism: Homo sapiens
Source: GTRD 20.06 (part 2 of 6)
Method: at least one ChIP-seq meta-cluster of the factor in the promoter, -1000 to +100 bp from the transcription start site

Bound genes, continued:
CEP131, CEP135, CEP15, CEP152, CEP162, CEP164, CEP170, CEP170B, CEP19, CEP192, CEP192P1, CEP20, CEP250, CEP290, CEP295, CEP350, CEP41, CEP43, CEP44, CEP55, CEP57, CEP57L1, CEP63, CEP68, CEP70,
CEP72, CEP76, CEP78, CEP83, CEP83-DT, CEP85, CEP85L, CEP89, CEP95, CEP97, CEPT1, CERCAM, CERK, CEROX1, CERS1, CERS2, CERS4, CERS5, CERS6, CERT1, CES2, CES3, CES4A, CETN2, CETN3,
CETN3-AS1, CFAP100, CFAP100-DT, CFAP119, CFAP161, CFAP184, CFAP20, CFAP206, CFAP20DC, CFAP210, CFAP221, CFAP251, CFAP263, CFAP276, CFAP298, CFAP298-TCP10L, CFAP299, CFAP300, CFAP36, CFAP410, CFAP418, CFAP418-AS1, CFAP43, CFAP45, CFAP52,
CFAP54, CFAP57, CFAP58, CFAP58-DT, CFAP61, CFAP68, CFAP69, CFAP70, CFAP73, CFAP74, CFAP91, CFAP92, CFAP96, CFAP97, CFAP99, CFD, CFDP1, CFH, CFL1, CFL1P1, CFL2, CFLAR, CFTR, CGAS, CGB2,
CGB7, CGGBP1, CGN, CGNL1, CGREF1, CGRRF1, CH25H, CHAC1, CHAC2, CHAF1A, CHAF1B, CHAMP1, CHCHD1, CHCHD10, CHCHD2, CHCHD3, CHCHD4, CHCHD5, CHCHD6, CHCHD7, CHCT1, CHD1, CHD1L, CHD2, CHD3,
CHD4, CHD6, CHD7, CHD8, CHD9, CHDH, CHEK1, CHEK2, CHERP, CHFR, CHGA, CHGB, CHIC1, CHIC2, CHID1, CHILL1, CHIT1, CHKA, CHKB, CHKB-CPT1B, CHKB-DT, CHLSN, CHM, CHML, CHMP1A,
CHMP1B, CHMP1B2P, CHMP2A, CHMP2B, CHMP3, CHMP4A, CHMP4C, CHMP5, CHMP6, CHMP7, CHN1, CHN2, CHORDC1, CHP1, CHPF, CHPF2, CHPT1, CHRAC1, CHRD, CHRDL1, CHRDL2, CHRM3, CHRNA1, CHRNA3, CHRNA4,
CHRNA5, CHRNA7, CHRNB1, CHRNB4, CHROMR, CHST10, CHST11, CHST12, CHST13, CHST14, CHST15, CHST2, CHST3, CHST4, CHST6, CHST8, CHST9, CHSY1, CHSY3, CHTF18, CHTF8, CHTOP, CHUK, CHURC1, CHURC1-FNTB,
CIAO1, CIAO2A, CIAO2B, CIAO3, CIAPIN1, CIART, CIB1, CIB2, CIBAR1, CIBAR1-DT, CIC, CIDEC, CIDECP1, CIITA, CILK1, CILP2, CIMAP3, CIMIP1, CIMIP2B, CIMIP5, CIMIP6, CINP, CIP2A, CIPC, CIRBP,
CIRSR, CISD1, CISD2, CISD3, CISH, CIT, CITED1, CITED2, CITED4, CIZ1, CKAP2, CKAP2-DT, CKAP2L, CKAP4, CKAP5, CKB, CKLF, CKLF-CMTM1, CKM, CKMT2, CKMT2-AS1, CKS1B, CKS2, CLASP1, CLASP2,
CLASRP, CLBA1, CLCC1, CLCF1, CLCN2, CLCN3, CLCN5, CLCN6, CLCN7, CLCNKB, CLDN10, CLDN12, CLDN14-AS1, CLDN16, CLDN23, CLDN3, CLDN6, CLDN7, CLDND1, CLDND1-AS1, CLDND2, CLEC11A, CLEC16A, CLEC2B, CLEC2D,
CLEC4OP, CLGN, CLHC1, CLIC1, CLIC2, CLIC3, CLIC4, CLIC6, CLINT1, CLIP1, CLIP2, CLIP4, CLK1, CLK2, CLK3, CLK4, CLMB, CLMN, CLN3, CLN5, CLN6, CLN8, CLN8-AS1, CLNS1A, CLOCK,
CLP1, CLPB, CLPP, CLPSL1, CLPSL2, CLPTM1, CLPTM1L, CLPX, CLSPN, CLSTN1, CLSTN3, CLTA, CLTB, CLTC, CLTCL1, CLU, CLUH, CLUHP3, CLUL1, CLVS2, CLYBL, CMAS, CMBL, CMC1, CMC2,
CMC4, CMIP, CMPK1, CMPK2, CMTM3, CMTM4, CMTM6, CMTM7, CMTM8, CMTR1, CMTR2, CNBD2, CNBP, CNDP2, CNEP1R1, CNGA1, CNGA4, CNIH1, CNIH2, CNIH3, CNIH3-AS2, CNIH4, CNKSR2, CNKSR3, CNMD,
CNN1, CNN2, CNN3, CNNM2, CNNM3, CNNM4, CNOT1, CNOT10, CNOT11, CNOT12, CNOT2, CNOT3, CNOT4, CNOT6, CNOT6L, CNOT7, CNOT8, CNOT9, CNP, CNPPD1, CNPY2, CNPY3, CNPY4, CNR1, CNRIP1,
CNST, CNTD1, CNTLN, CNTN1, CNTNAP2, CNTNAP3B, CNTRL, CNTROB, COA1, COA3, COA4, COA5, COA6, COA6-AS1, COA7, COA8, COASY, COBL, COBLL1, COCH, COG1, COG2, COG3, COG4, COG5,
COG6, COG7, COG8, COIL, COL11A1, COL12A1, COL15A1, COL16A1, COL18A1, COL19A1, COL1A1, COL1A2, COL21A1, COL22A1, COL23A1, COL24A1, COL25A1, COL25A1-DT, COL27A1, COL4A1, COL4A2, COL4A3, COL4A4, COL5A1, COL6A1,
COL6A2, COL6A3, COL6A4P1, COL7A1, COL8A1, COL8A2, COL9A1, COL9A3, COLCA1, COLEC11, COLGALT1, COLGALT2, COMMD1, COMMD10, COMMD2, COMMD3, COMMD3-BMI1, COMMD4, COMMD5, COMMD6, COMMD7, COMMD8, COMMD9, COMT, COMTD1,
COP1, COPA, COPB1, COPB2, COPB2-DT, COPE, COPG1, COPG2, COPRS, COPS2, COPS3, COPS4, COPS5, COPS6, COPS7A, COPS7B, COPS8, COPS8-DT, COPS9, COPZ1, COPZ2, COQ10A, COQ10B, COQ2, COQ3,
COQ4, COQ5, COQ6, COQ7, COQ7-DT, COQ8A, COQ8B, COQ9, CORO1A, CORO1B, CORO1C, CORO2A, CORO2B, CORO6, CORO7, CORO7-PAM16, COSMOC, COTL1, COX10, COX10-DT, COX11, COX14, COX15, COX16, COX17,
COX18, COX19, COX20, COX4I1, COX5A, COX5B, COX6A1, COX6B1, COX6B2, COX6C, COX7A2, COX7A2L, COX7B, COX7C, COX8CP1, COXFA4, COXFA4L3, CPAMD8, CPAP, CPB2-AS1, CPD, CPE, CPEB1, CPEB1-AS1, CPEB2,
CPEB2-DT, CPEB3, CPEB4, CPED1, CPLANE1, CPLANE2, CPLX1, CPM, CPNE1, CPNE2, CPNE3, CPNE5, CPNE7, CPNE8, CPOX, CPPED1, CPQ, CPS1, CPSF1, CPSF2, CPSF3, CPSF4, CPSF6, CPSF7, CPT1A,
CPT1C, CPT2, CPTP, CPVL, CPZ, CR1L, CR2, CR559946.1, CRABP1, CRABP2, CRACD, CRACDL, CRACR2A, CRACR2B, CRADD, CRAMP1, CRAT, CRB3, CRBN, CRCP, CREB1, CREB3, CREB3L1, CREB3L2, CREB3L4,
CREB5, CREBBP, CREBL2, CREBRF, CREBZF, CREG1, CREG2, CRELD1, CRELD2, CREM, CRHR2, CRIM1, CRIM1-DT, CRIP1, CRIP2, CRIPT, CRIPTO, CRISPLD1, CRISPLD2, CRK, CRKL, CRLF1, CRLF3, CRLS1, CRMP1,
CRNKL1, CROCC, CROCCP2, CROCCP3, CROT, CRPPA, CRTAC1, CRTAP, CRTC1, CRTC2, CRTC3, CRTC3-AS1, CRY1, CRY2, CRYBB1, CRYBB2P1, CRYBG2, CRYBG3, CRYGN, CRYL1, CRYM, CRYZ, CRYZL1, CRYZL2P, CS,
CSAD, CSDE1, CSE1L, CSE1L-DT, CSF1, CSGALNACT1, CSGALNACT2, CSGALNACT2-DT, CSK, CSKMT, CSMD1, CSMD2, CSNK1A1, CSNK1A1P1, CSNK1D, CSNK1E, CSNK1G1, CSNK1G2, CSNK1G3, CSNK2A1, CSNK2A2, CSNK2B, CSPG4, CSPG5, CSPP1,
CSRNP1, CSRNP2, CSRP1, CSRP1-AS1, CSRP2, CST3, CSTB, CSTF1, CSTF2, CSTF2T, CSTF3, CSTF3-DT, CSTPP1, CT55, CT62, CT66, CT75, CTBP1, CTBP1-DT, CTBP2, CTBS, CTC1, CTCF, CTCFL, CTDNEP1,
CTDP1, CTDP1-DT, CTDSP1, CTDSP2, CTDSPL, CTDSPL2, CTF1, CTH, CTHRC1, CTIF, CTNNA1, CTNNA1-AS1, CTNNA2, CTNNAL1, CTNNB1, CTNNBIP1, CTNNBL1, CTNND1, CTNND2, CTNS, CTPS1, CTPS2, CTR9, CTSA, CTSB,
CTSC, CTSD, CTSF, CTSH, CTSL, CTSO, CTSS, CTSV, CTSZ, CTTN, CTTNBP2, CTTNBP2NL, CTU1, CTU2, CTXN1, CUEDC1, CUEDC2, CUL1, CUL2, CUL3, CUL4A, CUL4B, CUL5, CUL7, CUL9,
CUTA, CUTALP, CUTC, CUX1, CUX2, CUZD1, CWC15, CWC22, CWC25, CWC27, CWF19L1, CWF19L2, CXADR, CXCL1, CXCL16, CXCL2, CXCL3, CXCL6, CXCR4, CXorf38, CXorf58, CXXC1, CXXC4, CXXC4-AS1, CXXC5,
CYB561, CYB561A3, CYB561D1, CYB561D2, CYB5A, CYB5B, CYB5D1, CYB5D2, CYB5R1, CYB5R2, CYB5R3, CYB5R5, CYBA, CYBC1, CYBRD1, CYC1, CYCS, CYCSP3, CYFIP1, CYFIP2, CYGB, CYLD, CYP11A1, CYP1A1, CYP1B1,
CYP1B1-AS1, CYP20A1, CYP26A1, CYP27C1, CYP2E1, CYP2F1, CYP2J2, CYP2R1, CYP2S1, CYP2T1P, CYP2U1, CYP39A1, CYP3A5, CYP46A1, CYP4F36P, CYP4F8, CYP4V2, CYP51A1, CYP51A1-AS1, CYREN, CYRIB, CYSRT1, CYSTM1, CYTH1, CYTH2,
CYTH3, CYTH4, CYTL1, CYTOR, CZIB, CZIB-DT, D2HGDH, DAAM1, DAAM2, DAB1, DAB2, DAB2IP, DACH2, DACT1, DACT2, DACT3, DACT3-AS1, DAD1, DAG1, DAGLA, DAGLB, DALRD3, DANCR, DAND5, DANT2,
DAP, DAP-DT, DAP3, DAPK1, DAPK2, DAPK3, DARS1, DARS1-AS1, DARS2, DAW1, DAXX, DAZAP1, DAZAP2, DBF4, DBF4B, DBI, DBIL5P, DBN1, DBNDD1, DBNDD2, DBNL, DBP, DBR1, DBT, DCAF1,
DCAF10, DCAF11, DCAF12, DCAF13, DCAF15, DCAF16, DCAF17, DCAF4, DCAF5, DCAF6, DCAF7, DCAF8, DCAKD, DCBLD1, DCBLD2, DCDC1, DCHS1, DCHS2, DCK, DCLRE1A, DCLRE1B, DCLRE1C, DCP1A, DCP1B, DCP2,
DCPH1, DCPS, DCTD, DCTN1, DCTN2, DCTN3, DCTN4, DCTN5, DCTN6, DCTN6-DT, DCTPP1, DCUN1D1, DCUN1D2, DCUN1D3, DCUN1D4, DCUN1D5, DCXR, DCXR-DT, DDA1, DDAH1, DDAH2, DDB1, DDB2, DDHD1, DDHD1-DT,
DDHD2, DDI2, DDIAS, DDIT3, DDIT4, DDIT4L, DDN, DDN-AS1, DDO, DDOST, DDR1, DDR2, DDRGK1, DDX1, DDX10, DDX11, DDX11-AS1, DDX17, DDX18, DDX19A, DDX19A-DT, DDX19B, DDX20, DDX21, DDX23,
DDX24, DDX25, DDX27, DDX28, DDX31, DDX39A, DDX39B, DDX39B-AS1, DDX3X, DDX3Y, DDX41, DDX42, DDX46, DDX47, DDX49, DDX5, DDX50, DDX51, DDX52, DDX53, DDX54, DDX55, DDX56, DDX59, DDX6,
DDX60L, DEAF1, DECR1, DECR2, DEDD, DEDD2, DEF6, DEF8, DEFB133, DEGS1, DEGS2, DEK, DELE1, DEMA1, DENND10, DENND11, DENND1A, DENND1B, DENND1C, DENND2B, DENND2C, DENND2D, DENND3, DENND3-AS1, DENND4A,
DENND4B, DENND4C, DENND5A, DENND5B, DENND5B-AS1, DENND6A, DENND6A-DT, DENND6B, DENR, DEPDC1, DEPDC1-AS1, DEPDC1B, DEPDC4, DEPDC5, DEPDC7, DEPP1, DERA, DERL1, DERL2, DERL3, DES, DESI1, DESI2, DET1, DEUP1,
DEXI, DFFA, DFFB, DGAT1, DGAT2, DGAT2-DT, DGCR10, DGCR2, DGCR5-1, DGCR6L, DGCR8, DGKA, DGKB, DGKD, DGKE, DGKH, DGKQ, DGKZ, DGLUCY, DGUOK, DGUOK-AS1, DHCR24, DHCR7, DHCR7-DT, DHDDS,
DHDH, DHFR, DHFR2, DHH, DHH-AS1, DHODH, DHPS, DHRS1, DHRS11, DHRS12, DHRS13, DHRS2, DHRS3, DHRS4, DHRS4-AS1, DHRS4L1, DHRS4L2, DHRS7, DHRS7B, DHTKD1, DHX15, DHX16, DHX29, DHX30, DHX32,
DHX33, DHX34, DHX35, DHX36, DHX37, DHX38, DHX40, DHX57, DHX58, DHX8, DHX9, DIABLO, DIAPH1, DIAPH1-AS1, DIAPH2, DIAPH3, DICER1, DICER1-AS1, DIDO1, DIMT1, DIP2A, DIP2B, DIP2C, DIPK1A, DIPK1B,
DIPK2A, DIRAS1, DIS3, DIS3L, DIS3L-AS1, DIS3L2, DISC1, DISP2, DISP3, DIXDC1, DKC1, DKFZP434A062, DKK1, DKK2, DKK3, DKKL1, DLAT, DLC1, DLD, DLEC1, DLEU2, DLG1, DLG1-AS1, DLG2, DLG3,
DLG4, DLG5, DLGAP1, DLGAP1-AS6, DLGAP4, DLGAP4-AS1, DLGAP5, DLK1, DLL1, DLL3, DLL4, DLST, DLX1, DLX2, DLX2-DT, DLX4, DLX6, DMAC2, DMAC2L, DMAP1, DMC1, DMD, DMGDH, DMKN, DMPK,
DMRT2, DMRTA1, DMTF1, DMTF1-AS1, DMTN, DMWD, DMXL1, DMXL2, DNA2, DNAAF1, DNAAF10, DNAAF11, DNAAF19, DNAAF2, DNAAF3, DNAAF4, DNAAF4-CCPG1, DNAAF5, DNAAF6, DNAAF8, DNAAF9, DNAH1, DNAH10, DNAH11, DNAH14,
DNAH2, DNAH3, DNAH6, DNAH7, DNAH8, DNAI1, DNAI3, DNAI4, DNAI7, DNAJA1, DNAJA2, DNAJA2-DT, DNAJA3, DNAJA4, DNAJA4-DT, DNAJB1, DNAJB11, DNAJB12, DNAJB14, DNAJB2, DNAJB3, DNAJB4, DNAJB5, DNAJB5-DT, DNAJB6,
DNAJB9, DNAJC1, DNAJC10, DNAJC11, DNAJC12, DNAJC13, DNAJC14, DNAJC17, DNAJC18, DNAJC19, DNAJC2, DNAJC21, DNAJC24, DNAJC25, DNAJC25-GNG10, DNAJC27, DNAJC27-AS1, DNAJC28, DNAJC3, DNAJC3-DT, DNAJC30, DNAJC4, DNAJC5, DNAJC6, DNAJC7,
DNAJC8, DNAJC9-AS1, DNAL1, DNAL4, DNALI1, DNASE1, DNASE1L1, DNASE2, DNER, DNHD1, DNLZ, DNM1, DNM1L, DNM2, DNM3, DNMBP, DNMT1, DNMT3A, DNMT3B, DNPEP, DNPEP-AS1, DNPH1, DNTTIP1, DNTTIP2, DOC2A,
DOCK1, DOCK10, DOCK11, DOCK2, DOCK3, DOCK4, DOCK5, DOCK6, DOCK7, DOCK7-DT, DOCK8, DOCK9, DOHH, DOK1, DOK2, DOK3, DOK4, DOK5, DOK6, DOLK, DOLPP1, DONSON, DOP1A, DOP1B, DORIP1,
DOT1L, DPAGT1, DPCD, DPEP2, DPEP3, DPF1, DPF2, DPF3, DPH1, DPH2, DPH3, DPH5, DPH5-DT, DPH6, DPH6-DT, DPH7, DPM1, DPM2, DPM3, DPP3, DPP6, DPP7, DPP8, DPP9, DPPA4,
DPY19L1, DPY19L2, DPY19L2P1, DPY19L2P2, DPY19L2P3, DPY19L3, DPY19L3-DT, DPY19L4, DPY30, DPYD, DPYSL2, DPYSL3, DPYSL5, DR1, DRAM1, DRAM2, DRAP1, DRAXIN, DRC1, DRC10, DRC3, DRC4, DRC5, DRC8, DRC9,
DRG1, DRG2, DROSHA, DSC2, DSC3, DSCC1, DSCR4, DSCR8, DSCR9, DSE, DSEL, DSEL-AS1, DSG2, DSN1, DSP, DSP-AS1, DST, DSTN, DSTYK, DTD1, DTD2, DTL, DTNA, DTNB, DTNBP1,
DTWD1, DTWD2, DTX2, DTX3, DTX3L, DTX4, DTYMK, DUBR, DUS1L, DUS2, DUS3L, DUS4L, DUSP1, DUSP10, DUSP11, DUSP12, DUSP13B, DUSP14, DUSP15, DUSP16, DUSP18, DUSP19, DUSP2, DUSP21, DUSP22,
DUSP23, DUSP28, DUSP3, DUSP4, DUSP5, DUSP6, DUSP7, DUSP8, DUSP9, DUT, DUT-AS1, DUX4L17, DUX4L18, DVL1, DVL2, DVL3, DXO, DYM, DYNC1H1, DYNC1I2, DYNC1LI1, DYNC1LI2, DYNC1LI2-DT, DYNC2H1, DYNC2I1,
DYNC2I2, DYNC2LI1, DYNLL1, DYNLL2, DYNLL2-DT, DYNLRB1, DYNLRB2, DYNLT1, DYNLT2, DYNLT2B, DYNLT3, DYNLT4, DYNLT5, DYRK1A, DYRK1B, DYRK2, DYRK3, DYRK3-AS1, DYRK4, DYSF, DZANK1, DZIP1, DZIP1L, DZIP3, E2F1,
E2F2, E2F3, E2F4, E2F5, E2F6, E2F7, E2F8, E4F1, EAF1, EAF2, EAPP, EARS2, EBAG9, EBF2, EBF3, EBF4, EBLN3P, EBNA1BP2, EBP, EBPL, ECD, ECE1, ECE2, ECEL1, ECH1,
ECHDC1, ECHDC2, ECHDC3, ECHS1, ECI1, ECI2, ECI2-DT, ECM1, ECPAS, ECSIT, ECT2, ECT2L, EDA, EDARADD, EDC3, EDC4, EDEM1, EDEM2, EDEM3, EDF1, EDIL3, EDIL3-DT, EDN2, EDRF1, EDRF1-DT,
EEA1, EED, EEF1A1, EEF1A1P23, EEF1A2, EEF1AKMT1, EEF1AKMT2, EEF1AKMT3, EEF1B2, EEF1D, EEF1E1, EEF1G, EEF2, EEF2K, EEF2KMT, EEFSEC, EEIG1, EEIG2, EEPD1, EFCAB10, EFCAB11, EFCAB12, EFCAB13, EFCAB14, EFCAB5,
EFCAB6, EFCAB6-DT, EFCAB7, EFEMP1, EFEMP2, EFHB, EFHC1, EFHC2, EFHD1, EFHD2, EFL1, EFNA1, EFNA2, EFNA3, EFNA4, EFNA4-EFNA3, EFNA5, EFNB1, EFNB2, EFR3A, EFR3B, EFS, EFTUD2, EGF, EGFL7,
EGFLAM, EGFR, EGLN1, EGLN2, EGLN3, EGR1, EGR2, EGR3, EGR4, EHBP1, EHBP1L1, EHD1, EHD2, EHD3, EHD4, EHHADH, EHMT1, EHMT2, EI24, EID1, EID2B, EID3, EIF1, EIF1AD, EIF1AX,
EIF1AY, EIF1B, EIF2A, EIF2AK1, EIF2AK2, EIF2AK3, EIF2AK3-DT, EIF2AK4, EIF2B1, EIF2B2, EIF2B3, EIF2B4, EIF2B5, EIF2D, EIF2S1, EIF2S2, EIF2S3, EIF3A, EIF3B, EIF3D, EIF3E, EIF3F, EIF3G, EIF3H, EIF3I,
EIF3J, EIF3J-DT, EIF3K, EIF3L, EIF3M, EIF4A1, EIF4A2, EIF4A3, EIF4B, EIF4E, EIF4E2, EIF4E3, EIF4EBP1, EIF4EBP2, EIF4EBP3, EIF4ENIF1, EIF4G1, EIF4G2, EIF4G3, EIF4H, EIF5, EIF5A, EIF5A2, EIF5B, EIF6,
EIPR1, ELAC1, ELAC2, ELANE, ELAPOR1, ELAPOR2, ELAVL1, ELAVL2, ELAVL3, ELF1, ELF2, ELF3, ELF4, ELFN1-AS1, ELFN2, ELK1, ELK3, ELK4, ELL, ELL2, ELL3, ELMO1, ELMO2, ELMO3, ELMOD1,
ELMOD2, ELMOD3, ELN-AS1, ELOA, ELOA-AS1, ELOB, ELOC, ELOF1, ELOVL1, ELOVL2, ELOVL2-AS1, ELOVL3, ELOVL4, ELOVL5, ELOVL6, ELOVL7, ELP1, ELP2, ELP3, ELP4, ELP5, ELP6, EMB, EMBP1, EMC1,
EMC1-AS1, EMC10, EMC2, EMC3, EMC4, EMC6, EMC7, EMC8, EMC9, EMD, EME1, EME2, EMG1, EMG1-1, EMID1, EMILIN2, EML1, EML2, EML2-AS1, EML3, EML4, EML5, EML6, EMP1, EMP2,
EMP3, EMSY, EMSY-DT, ENAH, ENC1, ENDOD1, ENDOG, ENDOV, ENG, ENGASE, ENHO, ENKD1, ENKUR, ENO1, ENO1-AS1, ENO2, ENO3, ENO4, ENOPH1, ENOSF1, ENOX1, ENOX2, ENPP1, ENPP3, ENPP5,
ENSA, ENSG00000004866, ENSG00000063587, ENSG00000064489, ENSG00000100101, ENSG00000103832, ENSG00000105793, ENSG00000105889, ENSG00000106540, ENSG00000111671, ENSG00000111780, ENSG00000111850, ENSG00000112541, ENSG00000115239, ENSG00000116957, ENSG00000119812, ENSG00000120709, ENSG00000124224, ENSG00000124593, ENSG00000125514, ENSG00000130703, ENSG00000132204, ENSG00000132832, ENSG00000133808, ENSG00000133961,
ENSG00000137843, ENSG00000139323, ENSG00000140650, ENSG00000141858, ENSG00000141979, ENSG00000142539, ENSG00000144455, ENSG00000144785, ENSG00000145075, ENSG00000145391, ENSG00000145979, ENSG00000148362, ENSG00000149557, ENSG00000151327, ENSG00000152926, ENSG00000156273, ENSG00000158169, ENSG00000159216, ENSG00000159239, ENSG00000159712, ENSG00000163156, ENSG00000163602, ENSG00000164053, ENSG00000164616, ENSG00000165121,
ENSG00000166272, ENSG00000166848, ENSG00000167774, ENSG00000167807, ENSG00000168852, ENSG00000169084, ENSG00000169093, ENSG00000170089, ENSG00000170919, ENSG00000171570, ENSG00000171714, ENSG00000172974, ENSG00000174028, ENSG00000174840, ENSG00000175170, ENSG00000176124, ENSG00000176222, ENSG00000176700, ENSG00000176912, ENSG00000176933, ENSG00000177337, ENSG00000177738, ENSG00000177822, ENSG00000178636, ENSG00000178836,
ENSG00000178882, ENSG00000179082, ENSG00000179101, ENSG00000179141, ENSG00000179277, ENSG00000180071, ENSG00000180385, ENSG00000181135, ENSG00000181222, ENSG00000182057, ENSG00000182257, ENSG00000182621, ENSG00000182912, ENSG00000183308, ENSG00000183514, ENSG00000184220, ENSG00000185168, ENSG00000186047, ENSG00000186152, ENSG00000186184, ENSG00000186301, ENSG00000186448, ENSG00000186493, ENSG00000187172, ENSG00000188002,
ENSG00000188086, ENSG00000188185, ENSG00000188223, ENSG00000188365, ENSG00000196096, ENSG00000196295, ENSG00000196605, ENSG00000196741, ENSG00000196826, ENSG00000196951, ENSG00000197099, ENSG00000197182, ENSG00000197536, ENSG00000197912, ENSG00000197943, ENSG00000198106, ENSG00000198211, ENSG00000198923, ENSG00000198948, ENSG00000200084, ENSG00000200198, ENSG00000202360, ENSG00000203321, ENSG00000203441, ENSG00000203497,
ENSG00000203546, ENSG00000203709, ENSG00000203761, ENSG00000203804, ENSG00000204055, ENSG00000204060, ENSG00000204183, ENSG00000204352, ENSG00000204685, ENSG00000204709, ENSG00000204860, ENSG00000204872, ENSG00000205361, ENSG00000205464, ENSG00000205534, ENSG00000205622, ENSG00000205716, ENSG00000205794, ENSG00000206120, ENSG00000206145, ENSG00000206417, ENSG00000206549, ENSG00000206828, ENSG00000212127, ENSG00000212978,
ENSG00000213160, ENSG00000213189, ENSG00000213204, ENSG00000213297, ENSG00000213560, ENSG00000213561, ENSG00000213620, ENSG00000213888, ENSG00000213904, ENSG00000213999, ENSG00000214106, ENSG00000214189, ENSG00000214265, ENSG00000214347, ENSG00000214439, ENSG00000214559, ENSG00000214646, ENSG00000214796, ENSG00000214826, ENSG00000214900, ENSG00000215006, ENSG00000215023, ENSG00000215067, ENSG00000215105, ENSG00000215146,
ENSG00000215154, ENSG00000215158, ENSG00000215237, ENSG00000215283, ENSG00000215440, ENSG00000215447, ENSG00000215452, ENSG00000215464, ENSG00000215734, ENSG00000215790, ENSG00000215811, ENSG00000215838, ENSG00000215878, ENSG00000216775, ENSG00000217527, ENSG00000217801, ENSG00000217825, ENSG00000218027, ENSG00000218586, ENSG00000220347, ENSG00000220804, ENSG00000221990, ENSG00000222438, ENSG00000223473, ENSG00000223475,
ENSG00000223478, ENSG00000223508, ENSG00000223509, ENSG00000223546, ENSG00000223635, ENSG00000223646, ENSG00000223653, ENSG00000223721, ENSG00000223725, ENSG00000223734, ENSG00000223745, ENSG00000223749, ENSG00000223791, ENSG00000223797, ENSG00000223799, ENSG00000223804, ENSG00000223813, ENSG00000223935, ENSG00000224032, ENSG00000224043, ENSG00000224063, ENSG00000224066, ENSG00000224086, ENSG00000224128, ENSG00000224157,
ENSG00000224167, ENSG00000224311, ENSG00000224321, ENSG00000224322, ENSG00000224358, ENSG00000224418, ENSG00000224430, ENSG00000224441, ENSG00000224467, ENSG00000224505, ENSG00000224579, ENSG00000224616, ENSG00000224647, ENSG00000224680, ENSG00000224727, ENSG00000224786, ENSG00000224897, ENSG00000224988, ENSG00000225039, ENSG00000225138, ENSG00000225173, ENSG00000225205, ENSG00000225216, ENSG00000225264, ENSG00000225302,
ENSG00000225398, ENSG00000225407, ENSG00000225422, ENSG00000225446, ENSG00000225506, ENSG00000225511, ENSG00000225513, ENSG00000225675, ENSG00000225727, ENSG00000225774, ENSG00000225806, ENSG00000225811, ENSG00000225813, ENSG00000225850, ENSG00000225880, ENSG00000225914, ENSG00000225938, ENSG00000225940, ENSG00000225969, ENSG00000225975, ENSG00000225979, ENSG00000225981, ENSG00000226043, ENSG00000226074, ENSG00000226085,
ENSG00000226200, ENSG00000226212, ENSG00000226314, ENSG00000226330, ENSG00000226355, ENSG00000226386, ENSG00000226419, ENSG00000226435, ENSG00000226445, ENSG00000226465, ENSG00000226510, ENSG00000226553, ENSG00000226659, ENSG00000226683, ENSG00000226747, ENSG00000226756, ENSG00000226767, ENSG00000226803, ENSG00000226819, ENSG00000226853, ENSG00000226856, ENSG00000226864, ENSG00000226886, ENSG00000226900, ENSG00000226933,
ENSG00000226944, ENSG00000226987, ENSG00000227036, ENSG00000227072, ENSG00000227110, ENSG00000227141, ENSG00000227175, ENSG00000227262, ENSG00000227398, ENSG00000227438, ENSG00000227492, ENSG00000227540, ENSG00000227543, ENSG00000227671, ENSG00000227685, ENSG00000227702, ENSG00000227775, ENSG00000227799, ENSG00000227813, ENSG00000227857, ENSG00000227946, ENSG00000227959, ENSG00000228015, ENSG00000228043, ENSG00000228065,
ENSG00000228144, ENSG00000228175, ENSG00000228201, ENSG00000228265, ENSG00000228274, ENSG00000228283, ENSG00000228288, ENSG00000228293, ENSG00000228323, ENSG00000228327, ENSG00000228340, ENSG00000228350, ENSG00000228393, ENSG00000228404, ENSG00000228432, ENSG00000228485, ENSG00000228506, ENSG00000228616, ENSG00000228624, ENSG00000228667, ENSG00000228702, ENSG00000228709, ENSG00000228737, ENSG00000228782, ENSG00000228791,
ENSG00000228799, ENSG00000228801, ENSG00000228835, ENSG00000228839, ENSG00000228903, ENSG00000228917, ENSG00000228933, ENSG00000228956, ENSG00000229048, ENSG00000229068, ENSG00000229140, ENSG00000229237, ENSG00000229273, ENSG00000229291, ENSG00000229358, ENSG00000229365, ENSG00000229367, ENSG00000229386, ENSG00000229388, ENSG00000229407, ENSG00000229473, ENSG00000229539, ENSG00000229582, ENSG00000229658, ENSG00000229666,
ENSG00000229703, ENSG00000229715, ENSG00000229766, ENSG00000229836, ENSG00000229862, ENSG00000229927, ENSG00000229931, ENSG00000229947, ENSG00000229970, ENSG00000230021, ENSG00000230061, ENSG00000230084, ENSG00000230091, ENSG00000230124, ENSG00000230185, ENSG00000230227, ENSG00000230258, ENSG00000230310, ENSG00000230337, ENSG00000230385, ENSG00000230485, ENSG00000230521, ENSG00000230526, ENSG00000230530, ENSG00000230555,
ENSG00000230618, ENSG00000230641, ENSG00000230658, ENSG00000230690, ENSG00000230695, ENSG00000230832, ENSG00000230866, ENSG00000230899, ENSG00000230910, ENSG00000230955, ENSG00000231031, ENSG00000231154, ENSG00000231160, ENSG00000231162, ENSG00000231170, ENSG00000231188, ENSG00000231294, ENSG00000231304, ENSG00000231334, ENSG00000231392, ENSG00000231397, ENSG00000231424, ENSG00000231441, ENSG00000231471, ENSG00000231513,
ENSG00000231566, ENSG00000231584, ENSG00000231585, ENSG00000231643, ENSG00000231711, ENSG00000231770, ENSG00000231793, ENSG00000231808, ENSG00000231840, ENSG00000231856, ENSG00000231881, ENSG00000231909, ENSG00000231916, ENSG00000231920, ENSG00000232022, ENSG00000232063, ENSG00000232065, ENSG00000232098, ENSG00000232104, ENSG00000232298, ENSG00000232352, ENSG00000232380, ENSG00000232412, ENSG00000232445, ENSG00000232480,
ENSG00000232504, ENSG00000232725, ENSG00000232743, ENSG00000232756, ENSG00000232912, ENSG00000232999, ENSG00000233008, ENSG00000233058, ENSG00000233098, ENSG00000233108, ENSG00000233170, ENSG00000233203, ENSG00000233246, ENSG00000233304, ENSG00000233396, ENSG00000233480, ENSG00000233483, ENSG00000233487, ENSG00000233509, ENSG00000233529, ENSG00000233547, ENSG00000233639, ENSG00000233672, ENSG00000233695, ENSG00000233720,
ENSG00000233723, ENSG00000233797, ENSG00000233806, ENSG00000233825, ENSG00000233836, ENSG00000233854, ENSG00000233871, ENSG00000233902, ENSG00000233937, ENSG00000233975, ENSG00000234026, ENSG00000234062, ENSG00000234076, ENSG00000234142, ENSG00000234233, ENSG00000234261, ENSG00000234336, ENSG00000234350, ENSG00000234393, ENSG00000234426, ENSG00000234494, ENSG00000234509, ENSG00000234556, ENSG00000234567, ENSG00000234629,
ENSG00000234636, ENSG00000234678, ENSG00000234685, ENSG00000234690, ENSG00000234695, ENSG00000234699, ENSG00000234713, ENSG00000234832, ENSG00000234928, ENSG00000235013, ENSG00000235035, ENSG00000235042, ENSG00000235058, ENSG00000235079, ENSG00000235084, ENSG00000235151, ENSG00000235159, ENSG00000235189, ENSG00000235214, ENSG00000235218, ENSG00000235280, ENSG00000235354, ENSG00000235363, ENSG00000235415, ENSG00000235501,
ENSG00000235510, ENSG00000235636, ENSG00000235663, ENSG00000235790, ENSG00000235910, ENSG00000235924, ENSG00000235944, ENSG00000236008, ENSG00000236021, ENSG00000236153, ENSG00000236200, ENSG00000236208, ENSG00000236269, ENSG00000236347, ENSG00000236505, ENSG00000236514, ENSG00000236519, ENSG00000236540, ENSG00000236617, ENSG00000236643, ENSG00000236677, ENSG00000236869, ENSG00000236894, ENSG00000236939, ENSG00000237004,
ENSG00000237021, ENSG00000237054, ENSG00000237118, ENSG00000237193, ENSG00000237200, ENSG00000237206, ENSG00000237268, ENSG00000237276, ENSG00000237298, ENSG00000237301, ENSG00000237436, ENSG00000237438, ENSG00000237499, ENSG00000237517, ENSG00000237643, ENSG00000237646, ENSG00000237669, ENSG00000237753, ENSG00000237786, ENSG00000237854, ENSG00000237879, ENSG00000237945, ENSG00000237978, ENSG00000237980, ENSG00000238045,
ENSG00000238058, ENSG00000238123, ENSG00000238132, ENSG00000238156, ENSG00000238164, ENSG00000238279, ENSG00000238287, ENSG00000238290, ENSG00000239112, ENSG00000239445, ENSG00000239500, ENSG00000239523, ENSG00000239569, ENSG00000239881, ENSG00000239899, ENSG00000239911, ENSG00000239969, ENSG00000239985, ENSG00000240006, ENSG00000240050, ENSG00000240063, ENSG00000240429, ENSG00000240524, ENSG00000240790, ENSG00000240875,
ENSG00000241439, ENSG00000241532, ENSG00000241859, ENSG00000241990, ENSG00000242073, ENSG00000242162, ENSG00000242242, ENSG00000242337, ENSG00000242440, ENSG00000242756, ENSG00000242759, ENSG00000242797, ENSG00000243024, ENSG00000243193, ENSG00000243347, ENSG00000243479, ENSG00000243501, ENSG00000243766, ENSG00000244036, ENSG00000244239, ENSG00000244265, ENSG00000244300, ENSG00000244313, ENSG00000244513, ENSG00000244560,
ENSG00000244573, ENSG00000244619, ENSG00000244627, ENSG00000244649, ENSG00000244676, ENSG00000244879, ENSG00000245059, ENSG00000245281, ENSG00000245322, ENSG00000245468, ENSG00000245552, ENSG00000245662, ENSG00000245694, ENSG00000245750, ENSG00000245768, ENSG00000245904, ENSG00000245910, ENSG00000245958, ENSG00000246100, ENSG00000246250, ENSG00000246263, ENSG00000246323, ENSG00000246334, ENSG00000246560, ENSG00000246596,
ENSG00000246627, ENSG00000246877, ENSG00000246889, ENSG00000246982, ENSG00000247199, ENSG00000247317, ENSG00000247324, ENSG00000247699, ENSG00000247735, ENSG00000247844, ENSG00000248092, ENSG00000248101, ENSG00000248105, ENSG00000248118, ENSG00000248121, ENSG00000248161, ENSG00000248235, ENSG00000248275, ENSG00000248278, ENSG00000248290, ENSG00000248334, ENSG00000248503, ENSG00000248668, ENSG00000248740, ENSG00000248884,
ENSG00000248925, ENSG00000249085, ENSG00000249141, ENSG00000249152, ENSG00000249209, ENSG00000249240, ENSG00000249249, ENSG00000249307, ENSG00000249330, ENSG00000249345, ENSG00000249359, ENSG00000249378, ENSG00000249406, ENSG00000249421, ENSG00000249494, ENSG00000249572, ENSG00000249599, ENSG00000249650, ENSG00000249673, ENSG00000249679, ENSG00000249738, ENSG00000249740, ENSG00000249741, ENSG00000249773, ENSG00000249846,
ENSG00000249849, ENSG00000249898, ENSG00000249967, ENSG00000249996, ENSG00000250061, ENSG00000250159, ENSG00000250222, ENSG00000250231, ENSG00000250238, ENSG00000250243, ENSG00000250299, ENSG00000250309, ENSG00000250343, ENSG00000250349, ENSG00000250496, ENSG00000250508, ENSG00000250519, ENSG00000250535, ENSG00000250538, ENSG00000250546, ENSG00000250600, ENSG00000250622, ENSG00000250634, ENSG00000250644, ENSG00000250666,
ENSG00000250692, ENSG00000250752, ENSG00000250762, ENSG00000250770, ENSG00000250900, ENSG00000250938, ENSG00000251003, ENSG00000251015, ENSG00000251112, ENSG00000251131, ENSG00000251161, ENSG00000251209, ENSG00000251273, ENSG00000251298, ENSG00000251396, ENSG00000251405, ENSG00000251445, ENSG00000251461, ENSG00000251508, ENSG00000251513, ENSG00000251521, ENSG00000251535, ENSG00000251537, ENSG00000251569, ENSG00000252139,
ENSG00000252190, ENSG00000252211, ENSG00000252839, ENSG00000252850, ENSG00000253111, ENSG00000253133, ENSG00000253172, ENSG00000253227, ENSG00000253258, ENSG00000253320, ENSG00000253338, ENSG00000253379, ENSG00000253390, ENSG00000253394, ENSG00000253395, ENSG00000253477, ENSG00000253483, ENSG00000253549, ENSG00000253552, ENSG00000253553, ENSG00000253582, ENSG00000253590, ENSG00000253603, ENSG00000253618, ENSG00000253633,
ENSG00000253653, ENSG00000253669, ENSG00000253695, ENSG00000253720, ENSG00000253853, ENSG00000253882, ENSG00000253893, ENSG00000253917, ENSG00000253954, ENSG00000253981, ENSG00000254010, ENSG00000254027, ENSG00000254064, ENSG00000254067, ENSG00000254271, ENSG00000254275, ENSG00000254286, ENSG00000254308, ENSG00000254333, ENSG00000254427, ENSG00000254483, ENSG00000254518, ENSG00000254553, ENSG00000254554, ENSG00000254601,
ENSG00000254610, ENSG00000254635, ENSG00000254670, ENSG00000254678, ENSG00000254680, ENSG00000254692, ENSG00000254699, ENSG00000254732, ENSG00000254762, ENSG00000254779, ENSG00000254791, ENSG00000254829, ENSG00000254854, ENSG00000254860, ENSG00000254929, ENSG00000254973, ENSG00000255054, ENSG00000255073, ENSG00000255085, ENSG00000255104, ENSG00000255121, ENSG00000255136, ENSG00000255139, ENSG00000255144, ENSG00000255145,
ENSG00000255182, ENSG00000255193, ENSG00000255198, ENSG00000255234, ENSG00000255236, ENSG00000255254, ENSG00000255292, ENSG00000255326, ENSG00000255330, ENSG00000255339, ENSG00000255376, ENSG00000255432, ENSG00000255439, ENSG00000255471, ENSG00000255507, ENSG00000255508, ENSG00000255513, ENSG00000255517, ENSG00000255568, ENSG00000255581, ENSG00000255606, ENSG00000255663, ENSG00000255679, ENSG00000255780, ENSG00000255835

Factor: PHF8 (PHD finger protein 8)
